Arthritis
Homo sapiens, Comparative Toxicogenomics Database

Identifier: MESH:D001168

Therapeutic target genes (1):
- CD69 (CD69 molecule): PMID 12882836

Marker or mechanism genes (5):
- COL2A1 (collagen type II alpha 1 chain): PMID 17299831, 24144632, 26640276, 36121554, 37358659
- COPA (coat protein complex I subunit alpha): PMID 25894502
- HP (haptoglobin): PMID 16597321
- SYK (spleen associated tyrosine kinase): PMID 33782605
- ZFP36 (ZFP36 zinc finger CCCH-type): PMID 15944294
